Organism: Homo sapiens
Source: Harmonizome dataset GeneRIF Biological Term Annotations
Set type: biological term
Association: gene-biological term associations from literature-supported statements describing functions of genes
Measurement: association by literature curation

Genes (8):
CPB2 GPER1 IGF1R LOXL1 PDHA1 S100B TSPO ZIC2

Gene set: encourage
